# gamma-aminobutyric acid transport

Organism: Pseudomonas aeruginosa PAO1
Source: Gene Ontology annotations
Aspect: biological process
Evidence codes: IEA electronic annotation

The directed movement of gamma-aminobutyric acid (GABA, 4-aminobutyrate), an amino acid which acts as a neurotransmitter in some organisms, into, out of or within a cell, or between cells, by means of some agent such as a transporter or pore.

Genes annotated directly (2):
- gabP (gamma-aminobutyrate permease): involved in, IEA
- PA2079 (amino acid permease): involved in, IEA

Identifier: GO:0015812
Synonyms: 4-aminobutanoate transport; 4-aminobutyrate transport; GABA transport
Parent terms: is a amino acid transport; is a carboxylic acid transport; is a nitrogen compound transport
